MALABARICONE B
Homo sapiens, Probes & Drugs

Targets (7):
- ALB (albumin): biochemical pActivity 4.39
- SGMS2 (sphingomyelin synthase 2): cellular pActivity 5.8
- NANA: biochemical pActivity 6.35
- SGMS1 (sphingomyelin synthase 1): cellular pActivity 5.58
- ACHE (acetylcholinesterase (Yt blood group)): biochemical pActivity 5.55
- BCHE (butyrylcholinesterase): biochemical pActivity 6.0
- AMY2: biochemical pActivity 4.89
